# Acute Generalized Exanthematous Pustulosis

Organism: Homo sapiens
Source: Harmonizome dataset DisGeNET Gene-Disease Associations
Set type: disease
Association: gene-disease associations curated from genetic association studies
Measurement: genetic association by data aggregation from genome-wide association and other genetic association studies

Genes (7):
- CARD14 (caspase recruitment domain family member 14)
- HLA-A (major histocompatibility complex, class I, A)
- HSPG2 (heparan sulfate proteoglycan 2)
- IL17A (interleukin 17A)
- IL25 (interleukin 25)
- IL36RN (interleukin 36 receptor antagonist)
- MX1 (MX dynamin like GTPase 1)

Link: https://www.disgenet.org/browser/0/1/0/C0877055
